Compounds and their targets, Probes & Drugs
Organism: Homo sapiens

PD194393: ELANE (inhibitor; covalent)
MeOSuc-AAPV-CMK: ELANE (inhibitor; covalent)
PD194885: ELANE (inhibitor; covalent)
PD195015: ELANE (inhibitor; covalent)
MeOSuc-Ala-Ala-Pro-Ala-CMK: ELANE (inhibitor; covalent; biochemical pActivity 4.69); PROK (inhibitor; covalent)
PD195205: ELANE (inhibitor; covalent; biochemical pActivity 7.6); CELA1 (inhibitor; covalent)
PD144590: ELOB (biochemical pActivity 4.9); ELOC (biochemical pActivity 4.9); VHL (biochemical pActivity 4.9)
VH032-Boc: ELOB (biochemical pActivity 5.19); ELOC (biochemical pActivity 5.19); VHL (biochemical pActivity 5.19)
VH032-NH2: ELOB (biochemical pActivity 6.72); ELOC (biochemical pActivity 6.72); VHL (biochemical pActivity 6.72)
CM11: ELOB (biochemical pActivity 6.98); ELOC (biochemical pActivity 6.98); VHL (biochemical pActivity 6.98)
VH298: ELOB (biochemical pActivity 7.05); ELOC (biochemical pActivity 7.05); VHL (biochemical pActivity 7.05)
VHL-IN-1: ELOB (biochemical pActivity 7.52); ELOC (biochemical pActivity 7.52); VHL (biochemical pActivity 7.52)
ELOVL1-IN-2: ELOVL1 (biochemical pActivity 4.68; cellular pActivity 5.17)
PD242039: ELOVL1 (biochemical pActivity 5.4; cellular pActivity 6.3); BCHE (biochemical pActivity 4.51); ACHE (biochemical pActivity 4.49)
ELOVL1-IN-1: ELOVL1 (biochemical pActivity 6.05; cellular pActivity 7.86)
ELOVL1-22: ELOVL1 (cellular pActivity 9.4)
ELOVL6-IN-4: ELOVL3 (biochemical pActivity 5.16); ELOVL6 (biochemical pActivity 7.1; cellular pActivity 7.52)
PD128225: ELOVL3 (biochemical pActivity 6.89); ELOVL1 (biochemical pActivity 5.16); ELOVL6 (biochemical pActivity 8.59; cellular pActivity 8.44)
ELOVL6-IN-2: ELOVL3 (cellular pActivity 6.47); ELOVL6 (cellular pActivity 8.05)
PD195455: ELOVL7 (covalent)
PD195401: ENM (inhibitor; covalent)
Hex: ENO1 (biochemical pActivity 5.23)
POMHEX: ENO1 (biochemical pActivity 5.7)
EVOFOSFAMIDE: ENO1 (biochemical pActivity 5.82)
AP-III-a4: ENO1 (biochemical pActivity 6.24)
SF2312: ENO1 (biochemical pActivity 8.92)
Phosphonoacetohydroxamic Acid: ENO2 (biochemical pActivity 7.21); ENO1 (biochemical pActivity 7.29)
PD119817: ENPEP (biochemical pActivity 5.62); ANPEP (biochemical pActivity 7.5)
QGC-001: ENPEP (inhibitor; drug target); DNPEP (inhibitor)
oxidised ATP: ENPP1 (biochemical pActivity 5.24; cellular pActivity 5.23); P2RX7 (antagonist)
Phthalazine derivative 1: ENPP1 (biochemical pActivity 5.26)
Enpp-1-IN-10: ENPP1 (biochemical pActivity 5.41)
Enpp-1-IN-2: ENPP1 (biochemical pActivity 6.09)
NPP1-IN-1: ENPP1 (biochemical pActivity 6.82)
Enpp-1-IN-12: ENPP1 (biochemical pActivity 7.39)
STF-1084: ENPP1 (biochemical pActivity 7.48; cellular pActivity 8.22)
STF-1623: ENPP1 (biochemical pActivity 8.21; cellular pActivity 7.82)
WAY-299604: ENPP1 (cellular pActivity 6.01)
CAY10793: ENPP1 (cellular pActivity 6.13)
Enpp-1-IN-19: ENPP1 (inhibitor; biochemical pActivity 7.17; cellular pActivity 5.86)
